Organism: Homo sapiens
Source: Harmonizome dataset HMDB Metabolites of Enzymes
Set type: metabolite
Association: protein-metabolite associations by manual literature curation
Measurement: association by literature curation

Genes (34):
APOA1 APOA4 APOA5 APOB APOC3 APOE CD36 CEL CES1 CETP CPT1A CPT1B CPT2 DGAT1 DGAT2 LIPA LIPC LIPE LIPF LIPG LPL MGLL MOGAT1 MOGAT2 MOGAT3
MTTP P4HB PLB1 PNLIP PNLIPRP1 PNLIPRP2 PNPLA3 PNPLA4 SLC27A1

Gene set: TG(14:0/20:3n6/14:0)
Link: http://www.hmdb.ca/metabolites/HMDB42601
